generation of precursor metabolites and energy (GO:0006091)
Mus musculus, miEAA, GO Annotations indirect mature

microRNAs (5):
mmu-miR-1953 mmu-miR-155-5p mmu-miR-382-5p mmu-miR-223-3p mmu-miR-5101
